Organism: Homo sapiens
Source: Enrichr library TISSUES Curated 2025
Set type: genes or proteins expressed in a tissue or cell type
Resource: https://tissues.jensenlab.org/Search

Genes (49):
ABI1 ACE ADD2 AKAP12 AKR1B10 ANGPT2 ANXA2 ARL4A BMAL2 CCN2 CFLAR CHST1 CHST2 DGKE ECE1 ECSCR EMCN ESM1 FADD FAM124B FIBP FN1 HERPUD1 JAG1 KCNIP2
MYLK NDOR1 NDRG1 NDST1 P4HA3 PDE4D PLTP POLI RIPK1 RORA S1PR1 SCARF1 SELE SKIL SMAD7 STYX TBXA2R TNFAIP2 TNFRSF25 TXNDC17 VCAM1 VWF ZNF71 ZRANB1

Set: UMBILICAL VEIN ENDOTHELIAL CELL
